# toxin

Organism: Homo sapiens
Source: Harmonizome dataset GeneRIF Biological Term Annotations
Set type: biological term
Association: gene-biological term associations from literature-supported statements describing functions of genes
Measurement: association by literature curation

Genes (149):
- EIF2AK2 (eukaryotic translation initiation factor 2 alpha kinase 2)
- HBB (hemoglobin subunit beta)
- RELA (RELA proto-oncogene, NF-kB subunit)
- ARAP3 (ArfGAP with RhoGAP domain, ankyrin repeat and PH domain 3)
- SCN8A (sodium voltage-gated channel alpha subunit 8)
- A4GALT (alpha 1,4-galactosyltransferase (P1PK blood group))
- FLOT1 (flotillin 1)
- HSP90B1 (heat shock protein 90 beta family member 1)
- CX3CL1 (C-X3-C motif chemokine ligand 1)
- PLAUR (plasminogen activator, urokinase receptor)
- DNAJB11 (DnaJ heat shock protein family (Hsp40) member B11)
- HSPA5 (heat shock protein family A (Hsp70) member 5)
- LBP (lipopolysaccharide binding protein)
- IDO1 (indoleamine 2,3-dioxygenase 1)
- JUN (Jun proto-oncogene, AP-1 transcription factor subunit)
- TP53 (tumor protein p53)
- VCP (valosin containing protein)
- SEL1L (SEL1L adaptor subunit of SYVN1 ubiquitin ligase)
- ABCA1 (ATP binding cassette subfamily A member 1)
- EGFR (epidermal growth factor receptor)
- SYK (spleen associated tyrosine kinase)
- CLDN3 (claudin 3)
- CAV2 (caveolin 2)
- HSP90AB1 (heat shock protein 90 alpha family class B member 1)
- ANXA2 (annexin A2)
- DEFA5 (defensin alpha 5)
- ARL1 (ARF like GTPase 1)
- CLTC (clathrin heavy chain)
- RAB43 (RAB43, member RAS oncogene family)
- CTSE (cathepsin E)
- PIK3C3 (phosphatidylinositol 3-kinase catalytic subunit type 3)
- IL10 (interleukin 10)
- ABCB1 (ATP binding cassette subfamily B member 1)
- TLR6 (toll like receptor 6)
- MTSS1 (MTSS I-BAR domain containing 1)
- CLCN2 (chloride voltage-gated channel 2)
- KCNMB4 (potassium calcium-activated channel subfamily M regulatory beta subunit 4)
- PXN (paxillin)
- OTX2 (orthodenticle homeobox 2)
- GP6 (glycoprotein VI platelet)
- HBA2 (hemoglobin subunit alpha 2)
- CDKN1A (cyclin dependent kinase inhibitor 1A)
- CDC42 (cell division cycle 42)
- IL6 (interleukin 6)
- CDH1 (cadherin 1)
- CXCR6 (C-X-C motif chemokine receptor 6)
- MAPK14 (mitogen-activated protein kinase 14)
- CD44 (CD44 molecule (IN blood group))
- PPIA (peptidylprolyl isomerase A)
- ITGAX (integrin subunit alpha X)
- ARFRP1 (ARF related protein 1)
- APCS (amyloid P component, serum)
- SLC47A1 (solute carrier family 47 member 1)
- RAC1 (Rac family small GTPase 1)
- PRKAR2A (protein kinase cAMP-dependent type II regulatory subunit alpha)
- BCL2 (BCL2 apoptosis regulator)
- BECN1 (beclin 1)
- ARF6 (ARF GTPase 6)
- F3 (coagulation factor III, tissue factor)
- PTK2 (protein tyrosine kinase 2)
- SOCS1 (suppressor of cytokine signaling 1)
- HSPA1A (heat shock protein family A (Hsp70) member 1A)
- CAV1 (caveolin 1)
- DNM1 (dynamin 1)
- CLDN8 (claudin 8)
- CD247 (CD247 molecule)
- IGF1 (insulin like growth factor 1)
- BAX (BCL2 associated X, apoptosis regulator)
- LCN2 (lipocalin 2)
- RAPGEF3 (Rap guanine nucleotide exchange factor 3)
- VCAM1 (vascular cell adhesion molecule 1)
- RIGI (RNA sensor RIG-I)
- MAPK1 (mitogen-activated protein kinase 1)
- ATG5 (autophagy related 5)
- HSPA1B (heat shock protein family A (Hsp70) member 1B)
- CLDN4 (claudin 4)
- C3 (complement C3)
- CD8A (CD8 subunit alpha)
- GOLIM4 (golgi integral membrane protein 4)
- HBEGF (heparin binding EGF like growth factor)
- ITGAL (integrin subunit alpha L)
- IL22 (interleukin 22)
- LACRT (lacritin)
- PDGFB (platelet derived growth factor subunit B)
- PTPRA (protein tyrosine phosphatase receptor type A)
- LRP6 (LDL receptor related protein 6)
- KCNMA1 (potassium calcium-activated channel subfamily M alpha 1)
- SV2A (synaptic vesicle glycoprotein 2A)
- DERL1 (derlin 1)
- ADAM10 (ADAM metallopeptidase domain 10)
- ARF1 (ARF GTPase 1)
- TRPA1 (transient receptor potential cation channel subfamily A member 1)
- CXCL8 (C-X-C motif chemokine ligand 8)
- MMP23A (matrix metallopeptidase 23A (pseudogene))
- SRC (SRC proto-oncogene, non-receptor tyrosine kinase)
- TNF (tumor necrosis factor)
- TXNRD1 (thioredoxin reductase 1)
- IL2 (interleukin 2)
- ERN1 (endoplasmic reticulum to nucleus signaling 1)
- ZFP36 (ZFP36 zinc finger CCCH-type)
- LSR (lipolysis stimulated lipoprotein receptor)
- TNFRSF13C (TNF receptor superfamily member 13C)
- IL2RA (interleukin 2 receptor subunit alpha)
- TLR5 (toll like receptor 5)
- YWHAQ (tyrosine 3-monooxygenase/tryptophan 5-monooxygenase activation protein theta)
- DEFA3 (defensin alpha 3)
- SYVN1 (synoviolin 1)
- MAPK3 (mitogen-activated protein kinase 3)
- LRRK2 (leucine rich repeat kinase 2)
- ITGAM (integrin subunit alpha M)
- TNFSF11 (TNF superfamily member 11)
- NQO1 (NAD(P)H quinone dehydrogenase 1)
- CASR (calcium sensing receptor)
- KCNH2 (potassium voltage-gated channel subfamily H member 2)
- EMILIN1 (elastin microfibril interfacer 1)
- ANXA1 (annexin A1)
- MAPK11 (mitogen-activated protein kinase 11)
- DNAJC10 (DnaJ heat shock protein family (Hsp40) member C10)
- TAS2R43 (taste 2 receptor member 43)
- TLR2 (toll like receptor 2)
- ACTR3 (actin related protein 3)
- APOB (apolipoprotein B)
- ANTXR1 (ANTXR cell adhesion molecule 1)
- TGOLN2 (trans-golgi network protein 2)
- CHRM1 (cholinergic receptor muscarinic 1)
- EMILIN2 (elastin microfibril interfacer 2)
- EPCAM (epithelial cell adhesion molecule)
- ICAM1 (intercellular adhesion molecule 1)
- TNFSF13B (TNF superfamily member 13b)
- SELP (selectin P)
- DEFA1 (defensin alpha 1)
- ACTR2 (actin related protein 2)
- RAB12 (RAB12, member RAS oncogene family)
- ANTXR2 (ANTXR cell adhesion molecule 2)
- PIM1 (Pim-1 proto-oncogene, serine/threonine kinase)
- PSEN1 (presenilin 1)
- CASP3 (caspase 3)
- GBF1 (golgi brefeldin A resistant guanine nucleotide exchange factor 1)
- DSG1 (desmoglein 1)
- PTGS2 (prostaglandin-endoperoxide synthase 2)
- HDAC6 (histone deacetylase 6)
- IL1A (interleukin 1 alpha)
- IL1B (interleukin 1 beta)
- PPP1CA (protein phosphatase 1 catalytic subunit alpha)
- KCND3 (potassium voltage-gated channel subfamily D member 3)
- CLDN14 (claudin 14)
- FOS (Fos proto-oncogene, AP-1 transcription factor subunit)
- FKBP5 (FKBP prolyl isomerase 5)
- ALPP (alkaline phosphatase, placental)
